Hypoplasia of thumb
Homo sapiens, Enrichr library DisGeNET

Set type: genes associated with a disease
Resource: https://www.disgenet.org

Genes (39):
PALB2, SALL4, FANCD2, KDM1A, APC, NSD2, TFAP2A, RAD51C, LRP4, FANCA, COL2A1, RPS19, HOXD13, FBN1, LMNB2, ESCO2, NELFA, CUP2Q35, DHODH, ACAN, FANCE, FLNA, IHH, RECQL4, RPL11,
DHCR7, LETM1, BHLHA9, LTBP2, EIF4A3, MGP, SIN3A, MIR17HG, BMPR1B, UBE2T, ADAMTS10, RPL5, GDF5, FANCC
